GO term: cell redox homeostasis
Species: Danio rerio
Database: Gene Ontology annotations
Description: Any process that maintains the redox environment of a cell or compartment within a cell.
Identifier: GO:0045454
Parent terms: is a cellular homeostasis
Aspect: biological process
Evidence codes: IBA biological aspect of ancestor; IEA electronic annotation; IMP mutant phenotype; ISS sequence or structural similarity

Genes annotated directly (10):
- krit1 (KRIT1 ankyrin repeat containing): involved in, IBA
- selenot1a (selenoprotein T, 1a): involved in, IBA
- selenoh (selenoprotein H): acts upstream of or within, IMP PMID:27588899
- selenot2 (selenoprotein T, 2): involved in, IBA
- gsr (glutathione-disulfide reductase): acts upstream of or within, IMP PMID:32505743 | involved in, IEA
- sephs1 (selenophosphate synthetase 1): involved in, ISS; IEA
- nxnl1 (nucleoredoxin like 1): involved in, ISS
- ifi30a (IFI30 lysosomal thiol reductase a): acts upstream of or within, IMP PMID:34301940
- txnrd3 (thioredoxin reductase 3): involved in, IEA; IBA
- prdx1 (peroxiredoxin 1): involved in, IBA; IEA

Genes annotated directly: involved in, IEA (15):
- nhlrc2 (NHL repeat containing 2)
- nme9 (NME/NM23 family member 9)
- p4hb (prolyl 4-hydroxylase, beta polypeptide)
- pdia2 (protein disulfide isomerase family A, member 2)
- pdia3 (protein disulfide isomerase family A, member 3)
- pdia8 (protein disulfide isomerase family A, member 8)
- qsox1 (quiescin Q6 sulfhydryl oxidase 1)
- qsox2 (quiescin Q6 sulfhydryl oxidase 2)
- tmx1 (thioredoxin-related transmembrane protein 1)
- tmx3b (thioredoxin related transmembrane protein 3b)
- tmx4 (thioredoxin-related transmembrane protein 4)
- txndc11 (thioredoxin domain containing 11)
- txndc5 (thioredoxin domain containing 5)
- txnl1 (thioredoxin-like 1)
- txnrd2.2 (thioredoxin reductase 2, tandem duplicate 2)
